trunk neural crest cell migration
Danio rerio, FishEnrichr library Phenotype GeneRIF Predicted zscore

Set type: genes predicted for the term from their co-expression with genes already linked to it

Genes (104):
- ackr3b (atypical chemokine receptor 3b)
- actn3a (actinin alpha 3a)
- ajuba (ajuba LIM protein)
- akt2 (AKT serine/threonine kinase 2)
- amotl2a (angiomotin like 2a)
- ascl1b (achaete-scute family bHLH transcription factor 1b)
- boc (BOC cell adhesion associated, oncogene regulated)
- cav1 (caveolin 1)
- cav3 (caveolin 3)
- cdh2 (cadherin 2, type 1, N-cadherin (neuronal))
- cdon (cell adhesion associated, oncogene regulated)
- cemip2 (cell migration inducing hyaluronidase 2)
- chrnd (cholinergic receptor nicotinic delta subunit)
- col18a1a (collagen type XVIII alpha 1 chain a)
- col1a1a (collagen, type I, alpha 1a)
- col1a1b (collagen, type I, alpha 1b)
- col4a5 (collagen type IV alpha 5 chain)
- col4a6 (collagen, type IV, alpha 6)
- creb3l2 (cAMP responsive element binding protein 3 like 2)
- cxcl12b (C-X-C motif chemokine ligand 12b)
- dla (deltaA)
- dld (deltaD)
- dlx3b (distal-less homeobox 3b)
- dtnba (dystrobrevin, beta a)
- dusp6 (dual specificity phosphatase 6)
- enc3 (ectodermal-neural cortex 3)
- epha4a (eph receptor A4a)
- ephb4b (eph receptor B4b)
- erbb3a (erb-b2 receptor tyrosine kinase 3a)
- ewsr1a (EWS RNA binding protein 1a)
- fbn3 (fibrillin 3)
- fgfr2 (fibroblast growth factor receptor 2)
- foxc1a (forkhead box C1a)
- fras1 (Fraser extracellular matrix complex subunit 1)
- frem1b (Fras1 related extracellular matrix 1b)
- frem3 (Fras1 related extracellular matrix 3)
- fzd2 (frizzled class receptor 2)
- fzd7a (frizzled class receptor 7a)
- gatm (glycine amidinotransferase (L-arginine:glycine amidinotransferase))
- gbx2 (gastrulation brain homeobox 2)
- gli2a (GLI family zinc finger 2a)
- gli2b (GLI family zinc finger 2b)
- gpc4 (glypican 4)
- hapln1a (hyaluronan and proteoglycan link protein 1a)
- hmcn2 (hemicentin 2)
- hoxb4a (homeobox B4a)
- hoxb8a (homeobox B8a)
- hoxc9a (homeobox C9a)
- hoxd4a (homeobox D4a)
- igf2bp1 (insulin like growth factor 2 mRNA binding protein 1)
- isl2a (ISL LIM homeobox 2a)
- itgav (integrin subunit alpha V)
- itgb1a (integrin subunit beta 1a)
- jam3b (junctional adhesion molecule 3b)
- lama5 (laminin subunit alpha 5)
- lamb1a (laminin subunit beta 1a)
- lfng (LFNG O-fucosylpeptide 3-beta-N-acetylglucosaminyltransferase)
- mdka (midkine a)
- meis1b (Meis homeobox 1 b)
- meis3 (myeloid ecotropic viral integration site 3)
- mmp14b (matrix metallopeptidase 14b (membrane-inserted))
- mmp15b (matrix metallopeptidase 15b)
- myh10 (myosin, heavy chain 10, non-muscle)
- mylpfa (myosin light chain, phosphorylatable, fast skeletal muscle a)
- naca (nascent polypeptide associated complex subunit alpha)
- net1 (neuroepithelial cell transforming 1)
- neurog1 (neurogenin 1)
- notch3 (notch receptor 3)
- nr2e1 (nuclear receptor subfamily 2, group E, member 1)
- paics (phosphoribosylaminoimidazole carboxylase, phosphoribosylaminoimidazole succinocarboxamide synthetase)
- pcdh18b (protocadherin 18b)
- pdgfra (platelet-derived growth factor receptor, alpha polypeptide)
- pitx3 (paired-like homeodomain 3)
- plod1a (procollagen-lysine, 2-oxoglutarate 5-dioxygenase 1a)
- ptch2 (patched 2)
- rab11a (RAB11a, member RAS oncogene family)
- rpl22 (ribosomal protein L22)
- rpl36 (ribosomal protein L36)
- rpl5a (ribosomal protein L5a)
- rps19 (ribosomal protein S19)
- sec31a (SEC31 homolog A, COPII coat complex component)
- serpinh1b (serpin peptidase inhibitor, clade H (heat shock protein 47), member 1b)
- slit3 (slit homolog 3 (Drosophila))
- smad1 (SMAD family member 1)
- smo (smoothened, frizzled class receptor)
- smyd1b (SET and MYND domain containing 1b)
- smyhc1 (slow myosin heavy chain 1)
- sox10 (SRY-box transcription factor 10)
- sox5 (SRY-box transcription factor 5)
- sox9a (SRY-box transcription factor 9a)
- sp9 (sp9 transcription factor)
- stac3 (SH3 and cysteine rich domain 3)
- sulf1 (sulfatase 1)
- tbx2b (T-box transcription factor 2b)
- tfap2a (transcription factor AP-2 alpha)
- tnnt3a (troponin T type 3a (skeletal, fast))
- vclb (vinculin b)
- wls (Wnt ligand secretion mediator)
- wnt5b (wingless-type MMTV integration site family, member 5b)
- yap1 (Yes1 associated transcriptional regulator)
- ybx1 (Y box binding protein 1)
- zeb1b (zinc finger E-box binding homeobox 1b)
- zeb2a (zinc finger E-box binding homeobox 2a)
- znf503 (zinc finger protein 503)
